tripus
Danio rerio, ZFIN single-gene phenotypes, by affected structure or process

The fourth Weberian ossicle. The tripus is a complex modification of the parapophysis and rib of the third vertebra. Anteriorly it attaches to the interosseus ligament and posteriorly it extends as a transformator process embedded in the tunica externa of the swim bladder.

Identifier: ZFA:0000698
Parent terms: is a endochondral bone; is a membrane bone; part of Weberian ossicle; part of vertebra 3
Aspect: zebrafish anatomy

Genes whose perturbation gives this phenotype (4):
- fgfr3 (fibroblast growth factor receptor 3): (decreased length) fgfr3<zf3389/zf3389> (AB) ZDB-PUB-200710-20; (ossification delayed) fgfr3<zf3388/zf3388> (AB) ZDB-PUB-200710-20; (morphology) fgfr3<zf3388/zf3388> (AB) ZDB-PUB-200710-20; 5 more
- chd7 (chromodomain helicase DNA binding protein 7): (decreased size) chd7<iaf17/iaf17> ZDB-PUB-240314-5; (decreased thickness) chd7<iaf17/iaf17> ZDB-PUB-240314-5
- nkx3-2 (NK3 homeobox 2): (deformed) nkx3-2<uu2803/uu2803>; ba2Tg (AB) ZDB-PUB-210820-6
- hoxc6a (homeobox C6a): (malformed) hoxc6a<sud122/sud122> ZDB-PUB-240629-7
